# SOX10 (SRY-box transcription factor 10)

Organism: Homo sapiens
Source: TransmiR v3, ChIP-seq

Level 1: binding at a predicted promoter (181):
hsa-let-7c hsa-mir-10394 hsa-mir-10396a hsa-mir-10401 hsa-mir-10523 hsa-mir-11401 hsa-mir-12117 hsa-mir-12119 hsa-mir-12131 hsa-mir-12135 hsa-mir-12136 hsa-mir-122 hsa-mir-1225 hsa-mir-1244-3 hsa-mir-1257 hsa-mir-125b-2 hsa-mir-1260b hsa-mir-1265 hsa-mir-1284 hsa-mir-1297 hsa-mir-1299 hsa-mir-1302-10 hsa-mir-1302-11 hsa-mir-1302-3 hsa-mir-1302-6
hsa-mir-1302-9 hsa-mir-146b hsa-mir-151a hsa-mir-1972-1 hsa-mir-1972-2 hsa-mir-200a hsa-mir-200b hsa-mir-204 hsa-mir-219a-2 hsa-mir-2467 hsa-mir-28 hsa-mir-296 hsa-mir-298 hsa-mir-29a hsa-mir-29b-1 hsa-mir-3074 hsa-mir-30c-2 hsa-mir-3116-2 hsa-mir-3117 hsa-mir-3119-1 hsa-mir-3119-2 hsa-mir-3125 hsa-mir-3128 hsa-mir-3134 hsa-mir-3143
hsa-mir-3151 hsa-mir-3156-3 hsa-mir-3180-1 hsa-mir-3180-2 hsa-mir-3180-3 hsa-mir-3180-5 hsa-mir-3193 hsa-mir-3194 hsa-mir-3622b hsa-mir-3646 hsa-mir-3648-1 hsa-mir-3648-2 hsa-mir-3665 hsa-mir-3666 hsa-mir-3680-1 hsa-mir-3680-2 hsa-mir-369 hsa-mir-377 hsa-mir-3913-1 hsa-mir-3913-2 hsa-mir-3919 hsa-mir-3923 hsa-mir-3929 hsa-mir-3944 hsa-mir-409
hsa-mir-410 hsa-mir-412 hsa-mir-4255 hsa-mir-4260 hsa-mir-4265 hsa-mir-4276 hsa-mir-4282 hsa-mir-4288 hsa-mir-429 hsa-mir-4294 hsa-mir-4295 hsa-mir-4300 hsa-mir-4319 hsa-mir-4322 hsa-mir-4425 hsa-mir-4435-2 hsa-mir-4440 hsa-mir-4441 hsa-mir-4479 hsa-mir-4488 hsa-mir-4495 hsa-mir-4506 hsa-mir-4640 hsa-mir-4645 hsa-mir-4647
hsa-mir-4652 hsa-mir-4655 hsa-mir-4660 hsa-mir-4667 hsa-mir-4669 hsa-mir-4672 hsa-mir-4681 hsa-mir-4690 hsa-mir-4751 hsa-mir-4754 hsa-mir-4764 hsa-mir-4780 hsa-mir-4789 hsa-mir-4791 hsa-mir-5004 hsa-mir-5093 hsa-mir-5186 hsa-mir-5189 hsa-mir-541 hsa-mir-548a-2 hsa-mir-548h-4 hsa-mir-548s hsa-mir-548v hsa-mir-548z hsa-mir-550a-1
hsa-mir-5589 hsa-mir-564 hsa-mir-5689 hsa-mir-5692c-2 hsa-mir-5693 hsa-mir-5694 hsa-mir-5697 hsa-mir-5698 hsa-mir-5699 hsa-mir-572 hsa-mir-582 hsa-mir-596 hsa-mir-603 hsa-mir-6070 hsa-mir-6076 hsa-mir-6082 hsa-mir-611 hsa-mir-6124 hsa-mir-6132 hsa-mir-6133 hsa-mir-626 hsa-mir-632 hsa-mir-635 hsa-mir-639 hsa-mir-6508
hsa-mir-6511a-2 hsa-mir-656 hsa-mir-664a hsa-mir-6724-1 hsa-mir-6724-3 hsa-mir-6740 hsa-mir-6757 hsa-mir-6770-2 hsa-mir-6772 hsa-mir-6780b hsa-mir-6784 hsa-mir-6796 hsa-mir-6800 hsa-mir-6811 hsa-mir-6822 hsa-mir-6829 hsa-mir-6847 hsa-mir-6850 hsa-mir-6859-2 hsa-mir-6863 hsa-mir-6888 hsa-mir-7-3 hsa-mir-7108 hsa-mir-7114 hsa-mir-7151
hsa-mir-759 hsa-mir-7705 hsa-mir-7973-2 hsa-mir-9-1 hsa-mir-921 hsa-mir-99a

Level 2: binding at a promoter supported by high-throughput data (111):
hsa-mir-103a-1, hsa-mir-1236, hsa-mir-1243, hsa-mir-1278, hsa-mir-1287, hsa-mir-1303, hsa-mir-1307, hsa-mir-1343, hsa-mir-146a, hsa-mir-186, hsa-mir-1909, hsa-mir-21, hsa-mir-211, hsa-mir-30b, hsa-mir-30d, hsa-mir-3115, hsa-mir-3121, hsa-mir-3142, hsa-mir-3146, hsa-mir-3150a, hsa-mir-3153, hsa-mir-3179-1, hsa-mir-3179-4, hsa-mir-3192, hsa-mir-3196,
hsa-mir-320a, hsa-mir-320b-2, hsa-mir-324, hsa-mir-338, hsa-mir-33a, hsa-mir-361, hsa-mir-3611, hsa-mir-3614, hsa-mir-3651, hsa-mir-3662, hsa-mir-3691, hsa-mir-3915, hsa-mir-3942, hsa-mir-4263, hsa-mir-4448, hsa-mir-4450, hsa-mir-4467, hsa-mir-4485, hsa-mir-4511, hsa-mir-4639, hsa-mir-4651, hsa-mir-4657, hsa-mir-4721, hsa-mir-4727, hsa-mir-4745,
hsa-mir-4750, hsa-mir-4786, hsa-mir-5000, hsa-mir-5009, hsa-mir-5089, hsa-mir-5090, hsa-mir-5091, hsa-mir-5094, hsa-mir-548a-3, hsa-mir-548ah, hsa-mir-548aw, hsa-mir-548d-1, hsa-mir-548f-5, hsa-mir-555, hsa-mir-580, hsa-mir-584, hsa-mir-586, hsa-mir-589, hsa-mir-590, hsa-mir-591, hsa-mir-6073, hsa-mir-6125, hsa-mir-628, hsa-mir-629, hsa-mir-636,
hsa-mir-6511a-1, hsa-mir-6511b-1, hsa-mir-6514, hsa-mir-6516, hsa-mir-657, hsa-mir-6751, hsa-mir-6755, hsa-mir-6759, hsa-mir-6766, hsa-mir-6770-1, hsa-mir-6770-3, hsa-mir-6786, hsa-mir-6802, hsa-mir-6803, hsa-mir-6804, hsa-mir-6806, hsa-mir-6816, hsa-mir-6827, hsa-mir-6831, hsa-mir-6835, hsa-mir-6839, hsa-mir-6844, hsa-mir-6848, hsa-mir-6854, hsa-mir-6859-3,
hsa-mir-6874, hsa-mir-6877, hsa-mir-6878, hsa-mir-7-1, hsa-mir-7111, hsa-mir-762, hsa-mir-8081, hsa-mir-8082, hsa-mir-877, hsa-mir-937, hsa-mir-943
